Organism: Homo sapiens
Source: ChEA3 tissue library, brain
Content: genes co-expressed with the factor in samples of this tissue

Co-expressed genes (300):
LOXL2, S100A11, EHD2, COL6A2, FN1, COL6A3, MMP2, TPM4, IQGAP1, COL5A1, ITGA5, CALU, PDGFRB, LAMB1, NIBAN2, TGFB1, MYOF, NT5E, NID2, TRAM2, CD109, FBN1, COL5A2, CAV1, PLOD1,
MMP14, PCOLCE, LAMC1, COL1A2, ITGB1, ANXA1, P4HB, COPZ2, LGALS1, CAVIN1, FSTL1, COL6A1, TIMP1, DDR2, LOXL1, CREB3L1, CAPN2, SEC24D, TLN1, MYH9, CCN4, TCIRG1, EDNRA, VCL, FXYD5,
LOX, ADAMTS12, WDR1, ELK3, PLOD2, PIEZO1, COL12A1, ARSI, DCBLD2, TAGLN2, SHC1, SRPX, FOXL1, PLAU, TPM2, MSN, CD248, EMP1, SEC61A1, COL7A1, RRBP1, CTB-60B18.22, CAP1, EFEMP2, FKBP10,
MLPH, TGFBR2, PLP2, CLIC4, RHOC, ACTN1, EMP3, RTL3, TBX18, IL1R1, CALR, TGFBI, KIRREL1, SERPINH1, S100A10, WNT5A, ADAM12, MYL9, TNFRSF10D, COL1A1, ADAM19, FLNC, CAVIN3, GLIPR1, IGFBP6,
GFPT2, S100A6, ITGB3, CHPF2, COL4A1, PTGER2, OSMR, MVP, CD164, TNFRSF12A, ADAMTS14, AHR, ECE1, PRRX1, TAGLN, LAPTM4A, SLC22A14, ERRFI1, S100A3, ITGA3, KDELR3, SSC5D, ADAM9, ANXA2, PPIB,
APCDD1L, FLNB, LASP1, AHNAK, INHBA, COL4A2, CSPG4, CLMP, MYL12A, TEX47, SPARC, BMP1, ADAMTSL1, MYO1C, CGB8, IGFBP3, SERPINE1, MARVELD1, FLNA, P4HA2, MME, CAPG, EMILIN1, TPM1, TGFB1I1,
GREM1, SPOCD1, GNG12, STEAP3, CREB3L2, OLFML2B, PLAUR, DAB2, ATL3, FAM114A1, MTND2P4, KRT79, PAPSS2, RARG, AMIGO2, ETS1, SH2B3, TBX2, ECM1, CPA4, RCN3, ACTN4, AC073621.2, MSC, IGFBP4,
CTHRC1, NID1, SMTN, ADM, FRMD6, IRAK1, LAMA4, ANXA5, PARVA, PERP, ASPH, CCDC80, HSP90B1, ADAMTS2, GANAB, SLC4A2, PTK7, TRAM1, ANPEP, UCN2, SLC38A2, LTBP2, CNN2, GPX8, KRTAP1-5,
MXRA5, ADGRA2, FURIN, HSPG2, SYDE1, PDLIM7, EHBP1L1, PLOD3, PDIA3, SVIL, HDLBP, GALNT10, COL3A1, ARSJ, NT5DC2, CDH11, BDKRB2, GATA6, LIMA1, AOX1, ZYX, HGF, SURF4, F2RL1, IGFBP7,
CD151, CALD1, VASN, NRP1, PALM2AKAP2, POSTN, RBMS1, SERPINA6, AC004231.7, CMKLR1, RRAS, GJD3, HEXB, STC1, MYL6, GRN, PXN, TRGV7, S100A16, RPN1, FNDC3B, ITGBL1, POGLUT3, CD44, ACTR3,
CKAP4, DCN, AKR1C7P, KCNN4, CPZ, HEG1, MXRA8, ANKRD52, KDELR2, PALLD, SH3BGRL3, CGB7, RAC2, WWTR1, LIF, P3H1, TXNDC5, PEAR1, MFAP4, HOXD11, PXDN, GGT8P, ALDH1A3, EIF4G1, RHOA,
TMCO4, PADI3, ADGRF4, CFH, HMCN1, JPH2, LRRC15, ARHGAP29, SLC20A1, CYBA, LRRC59, ITGB5, PFN1, KRT34, PKM, SLC12A4, FBLN2, FKBP9, AQP9, SSR3, CAST, LAMB2, B4GALT1, FBLN1, TSPO

Transcription factor: SNAI2 (snail family transcriptional repressor 2)
